GO term: positive regulation of telomere capping
Species: Drosophila melanogaster
Database: Gene Ontology annotations
Description: Any process that activates or increases the frequency, rate or extent of telomere capping.
Identifier: GO:1904355
Synonyms: positive regulation of telomere end protection; up regulation of telomere capping; up regulation of telomere end protection; up-regulation of telomere capping; up-regulation of telomere end protection; upregulation of telomere capping
Parent terms: is a positive regulation of telomere maintenance; is a regulation of telomere capping
Regulates: positively regulates telomere capping
Aspect: biological process
Evidence codes: IBA biological aspect of ancestor

Genes annotated directly (1):
- Tnks (tankyrase): involved in, IBA
